Organism: Homo sapiens
Source: Harmonizome dataset JASPAR Predicted Human Transcription Factor Targets 2025
Set type: transcription factor
Association: target gene-transcription factor associations predicted using known transcription factor binding site motifs
Measurement: association by computational motif search

Genes (2500):
H4C15 IFNAR1 H3C7 PRR20E SLC39A13-AS1 H2AC11 H2BC4 AREG DLC1 AKAP17A RSL24D1 TNFSF13B NECAP1 CFH FCRLB COBLL1 NT5C1B-RDH14 AGXT S100G AKR1C1 PRPS1L1 ANKRD30B P2RY8 ASDURF OR2T1
ARSH OR4F17 PRSS58 MALRD1 MYOT PCDHGA9 CLEC2D OR51V1 TFEC PCDHA9 CPA4 ADH7 CD200R1 ZC3HAV1 CCDC18 OR5T2 USP17L10 EMCN TLR8 TCN1 GPR42 TRPC1 CCDC66 ESD TTR
SIKE1 CSNK2A2IP USP43 TRAFD1 RFPL4AL1 KRTAP5-7 NIPSNAP3A RFPL4A BTN3A3 TMSB4X SLC28A2 GLYAT TSSK4 IL22RA2 KRTAP20-1 CALHM4 EPHA3 SLC15A5 ZNF17 HNRNPA1L2 CASP1 YY2 EFCAB13 H2AC4 PPP2R3B
TAAR1 ACSS3 BMAL1 BPNT1 UBE2D2 SIRPG ZNF160 OR51E2 OR51C1 TMEM100 OR8H2 ABCG1 SPDYA TDO2 GPR82 ZNF33B MOSMO PMPCB TET1 GRIPAP1 VN1R5 HSFY1 KNL1 STK11 PNKD
TMPRSS4 SH2D3C ST18 TAS2R19 MTM1 H3C13 CLCA4 EQTN HLA-DQB2 FAM110B STK31 PCDHB15 SSU72L6 ARHGAP11A-SCG5 ANXA10 CNTNAP3B VCF1 ZNF664 OR4M2B UGT2B4 FIP1L1 CALD1 PRRC2A FMO3 WDPCP
NME1 UGT2B10 AKNA ZNF549 MYCT1 ANKEF1 DCBLD1 MPZL3 DPM1 MOCS3 IL15 SCPPPQ1 IL11RA ARHGEF7 SFI1 GEN1 CLEC2A OR4C6 BTLA GJD4 MIB2 LGALS16 EXT2 PCDHA1 LDHD
RWDD1 MBOAT4 RASSF3 LRRCC1 MYO1A ZNF317 ST6GALNAC5 GABRA2 CD83 UGT2B7 OR52L1 SLC25A27 CYP39A1 IQCF3 ARTN USP17L1 CPM MYH1 OR2AE1 SPNS1 MYRFL SLC9B2 GET1 OR2A42 TJAP1
ASB4 ZCWPW2 BRIP1 SH3YL1 OR6C6 OR14L1 SYT4 OR6K6 ZNF268 HOXA5 EIF5AL1 OR10A4 GABPA DSG3 VPS45 FAM186A SPACA3 STARD5 HRNR ANKRD42 COMMD9 OR1M1 POLR1B TRPC6 IBSP
MITF FETUB CCNY MINDY4B SATL1 ZNF711 OR4K15 OR10AG1 SSU72L5 CDH11 TBP PCDHB9 SNX12 OR2C1 TMEM244 NME9 VPS35L BCL2L12 OVCH2 TIPRL RAB9B RANBP2 ALG14 RHNO1 SPINK1
OR8H3 MIURF SRPK2 BOLA1 H2AC21 PCYT1B MAGEB10 GARIN4 RAB33B KYNU SOCS4 TRIM59 SSU72L3 OSBPL10 CYB5R2 FMO4 UBTFL1 KRTAP2-2 H3-3A OR4N5 LYZ OR2M7 CFC1 PRR13 OR4D11
TAS2R8 GEMIN6 SRSF7 SULT1B1 FAM240A FAM177A1 CCDC179 TAS2R50 SERF1A SERF1B IL2 ALDH1A2 ENTHD1 OR2AK2 SLC25A26 ARHGAP11B WNT16 GYPC MTHFD2L HBB PLRG1 PNLIPRP1 CDRT4 RGS18 ERBIN
PRIM2 OR8I2 ZBTB3 DNM2 TSHR DIDO1 DSPP OR14K1 KRTAP10-11 CPAMD8 PLEKHS1 FCSK SLC38A1 MYH14 FXR1 VEGFD PCDHB7 TAFA2 ATP10B PRKG1 OR10AD1 MEP1A PCDHA7 GLMN GRAMD2B
PPIG GP2 ARHGEF26 NSRP1 UGT3A1 TMED5 RBBP6 RNF148 G6PC2 TRIM6-TRIM34 WASH8P OR6C2 SCGN SYNPO2 GABRR2 SMAD1 INPP1 OR11H7 SPG11 CARD16 NLRP2B TUSC3 OR10G8 TRPM8 ZNF136
JAK2 SLAMF7 ASB17 ZNF595 TEX101 CDH19 CHST7 ZKSCAN2 CFAP36 FBN2 IL18 RPL34 FAM149A ZNF770 SYNE2 NPS TRIM23 SOSTDC1 LRRC28 NUDT10 NXF2B CSTL1 IQCJ SMIM20 SLC2A11
FSHB MTG1 SAMSN1 COX7C ISY1-RAB43 IL9 MMP12 C1D SYT9 COLEC11 KRTAP5-10 OR5D18 MT3 ANTXRL VPS26A CA3 HRH4 FOLR2 SULT1C4 GPNMB PIK3CG PPM1B DCTPP1 ZFP64 ARL14EP
PROC FAM229B PCDHGB4 GPR21 OR2W3 MAP1LC3C RPS3A VAMP7 PRPF18 ZNF197 RGMB RNF141 OR2A7 OR2A1 KIR2DL4 SARDH TARP PCDHGA11 UBC OR10W1 PINX1 RASD2 DDX18 TNFAIP6 SLC7A9
IFTAP IL3RA OLR1 CXCL9 ZBED1 DHRSX CNOT6 MCM8 TNFSF10 NAALAD2 KRTAP4-2 SKIC3 UHRF1 ARRDC5 USP17L13 USP17L21 USP17L19 USP17L17 USP17L12 USP17L11 USP17L18 DEFB103B UBA52 P2RY14 FAM25G
HNRNPCL4 MAB21L3 TLR2 COX7A2 ASMT GRIK5 SPANXN4 USP17L4 CENPS-CORT INSIG2 OR4D1 PLCL2 MFAP5 ITGB5 GARIN2 GZF1 TREM1 ATAD5 IFI44 MIS18BP1 TBATA MGME1 OR4K5 RCBTB2 KRTAP21-1
CELA2B TRIM24 PCDHGA2 ADGRD1 PRL SAXO5 ADCY10 RAB27A DDHD2 GPX8 NANOS3 PIGB NBPF12 BTF3L4 PYDC2 OOSP4A PTGFR CDC123 AADAC BMP15 RNF212B ATP1A4 TUBB6 GPHB5 MORC2
SPARC GRXCR1 FDXACB1 PPP1CB CAPN13 CAMKMT PREPL ECSIT GOLT1A DPP7 ASCL3 HFE HAL GSTA1 SELENOP GAGE12B TBL1XR1 ZBTB24 EBLN2 VCAM1 RIMKLB SPEM3 DCDC2C MBNL2 PTPMT1
GPAT4 CDC5L KBTBD3 FLNB NOTCH2 TBCA TNIP3 ZBTB1 SMG8 PCDHB8 CDKL1 IGFL2 KIF5A DHDDS MIGA1 CRB3 SLTM GCM1 KRTAP1-5 S100A12 OR5K4 KCNF1 YIPF1 ABCD3 ZFP37
NFX1 ZNF382 EFHD1 STX3 PLCG2 SLC9A7 OR1B1 H1-7 FASLG DNAJC28 IL6R AGBL1 UTP14C ZC2HC1A ZP4 SLC4A4 CDCP2 DTNA IGSF5 MILR1 COQ10B HAVCR1 OR2W1 STK38L ADAMDEC1
PDE6C CTR9 OR10G7 LRRC18 DCP2 OR51A2 RTP1 ZNF233 CXCL8 SERPINB8 PLAC8L1 OR5D14 PPP1R10 CP FOXR2 EMB FZD6 RPL41 KCNH8 REPIN1 NPIPB3 NPIPB4 NEO1 HEXD MYL1
OR4C11 RSRC2 DCLRE1B HAT1 NIPSNAP2 POLR1E SH3BGRL HMGN5 SEMG2 OR10J5 CASP12 PRR27 MYOCOS OR2L2 HPR LRRC66 MTMR2 DYNAP TMEM14B ICE1 SUMF2 MYPN ZNF22 IL1B PCTP
PTPRU ZNF761 SULT1C3 OXR1 TMEM222 PF4V1 TSNAX-DT CCNDBP1 IL13RA1 ARSL C1QTNF2 IFNGR1 TMEM52B TSEN2 DTX2 SYT12 DUSP21 TAS2R13 FAM187B ZNF45 ANXA1 PSMB5 SNX24 AMPD2 KCTD18
LYZL1 RMND5B WDR88 ANTXR2 CYLC2 NRP2 SEC62 TIPE2 TNFAIP8L2-SCNM1 BRK1 TANK HSFX4 PXDNL VTA1 UBE2V2 OR5H6 DMRTB1 TTK H2BC17 BICRAL MYO15B ZNG1F LURAP1L SUPT7L ECH1
ZNF547 DNAH12 RPL19 IFNK ICOS CCDC47 GAGE10 RNF133 BCS1L CD163L1 OPRM1 ATP5MG PAGE2 RSBN1L CRYGB SNRNP200 RBMS3 OR4A5 LIX1 NR1H4 PLAC8 SIPA1L2 SLITRK1 FAABTP ZBTB33
FCHO1 MOGAT1 TRIM56 ZSWIM2 DBI OR2B3 CLEC1B RAB44 TCEAL2 KLKB1 AP1M1 SSX4 IGF1 OR2C3 OR51A4 GAPT ADO KLRF1 TRIM58 KCTD6 NTNG2 PWP2 KRTAP4-9 LOC100996750 KLC3
RPL21 NOP10 ATP1B2 LAMA4 NEMF GNAO1 ATG12 CRIPT IRAK4 ZNF844 ACOT1 PPP2CB OR6Q1 FZR1 SCN1A P2RY13 ERICH5 CD226 CEBPZOS HECA MT1F RNF182 BTK RPL36A SPINK6
ZCCHC13 ATP2A2 ALDH3A2 MIS18A MRLN MYG1 C1QTNF1 ING3 GYG1 TP53 SLC11A1 ABCA6 YLPM1 OR4Q2 FMR1NB RCC1 KRTAP3-1 AHSP L3MBTL1 PLEKHA3 SLC2A2 CLDN8 KAT14 OR5B21 WDR41
PRR5L IRAG2 PLAAT3 IDO2 ZNF175 PHKB LIFR POLG2 PAQR3 LRRC37A3 KCTD20 FAM24A ABCA10 SGCA F13B SLC4A1AP TNFRSF19 PRDX1 FERRY3 PNRC2 PSMC1 NDUFA2 KRTAP20-2 PYROXD1 RNF41
CD53 RAB27B RBMXL3 TMEM45A RPA3 DEFB125 DUSP28 DNAJC15 ZNF331 CCDC138 KRTAP1-4 RPS3 ADGRL3 FFAR4 ERP29 GC TMEM14A SPMIP7 ARLN CCNG2 NUP155 MAPRE2 NTS CACNA1D SNTN
LIMS3 OR5D13 CLPSL1 SERPINB10 WDR13 DDI2 EFCAB11 OR10H3 LSM5 MTTP TRIM64 MRPS18B ZNF391 TDP1 FGF1 TRPS1 MFSD11 CLK4 NUDT7 HOOK3 FDPS MRPL1 KCNS3 ZC2HC1B CFHR3
GBE1 GOLGA6L4 SPINT4 RCAN2 KIR3DL2 SARNP ORMDL2 KDM2B KIR2DS4 HGD SLU7 IGLL5 TRIML2 TMPRSS11E DSCAM PAPPA2 OR4P4 DAO INSL5 PCNX4 MPV17L2 SPATA7 MIA3 OR5L1 TSPAN6
ABRACL STRIP1 KRTAP19-7 OR5H15 CHGA CCDC175 CLPB OR5AS1 RPH3A SCYGR8 SWAP70 KIR2DS2 YAP1 OR6N1 OGT LHFPL7 SPATA19 CENPW NOL6 STIP1 KATNBL1 FBXO9 ZIM3 PLVAP TAFA3
KRTAP15-1 IFI16 AKR1C3 BRPF3 SPRY3 CA6 OR5K2 ACACA TADA2A BAHCC1 IHO1 OR8G5 MAN2A2 HMGN3 MYH10 CXCL10 TMEM225 PNLIPRP3 NAF1 SAMD9 BOD1L2 PRR23D2 SLC5A4 ZNF620 ZNF619
FHL5 NMD3 RNASE7 IDS ENSA ANKRD13A RNASE9 HAUS1 ATP5F1A VPS4A CDC37L1 TRIM55 RNASE12 SPANXA2 NDUFV2 MARVELD1 OR2A14 ABCC2 PCDHA10 CD163 ARSK BLID ALOX5AP ETFBKMT CNTNAP3
OCLN PPY CAPNS2 COX16 SYNJ2BP-COX16 GTF2IRD1 NAALADL2 CYP7A1 SKA3 MRPL57 OR4F3 ATP6AP2 CFHR4 USP17L30 USP17L28 USP17L22 USP17L23 USP17L20 USP17L5 USP17L29 USP17L26 USP17L27 USP17L24 USP17L25 USP17L15
CD300LB COPS3 OR5B3 BMP5 OR10P1 ANXA2 ARSF TFF3 PIK3C2G OR12D2 OGFOD2 KRTAP4-4 BABAM1 MGP PRNP RHEX DEFB105A MRAP2 TRIM49D2 BRF2 OR56B1 SPANXN1 PRPF4 CDC26 GYPE
TRIM22 SEPTIN2 LARS2 CPE C8B RABEPK SSBP1 OR2T27 HBS1L DAND5 SLC25A21 ARIH2 TRMT11 SUPT20HL1 KIRREL3 ABCC1 NCOA7 C1QTNF9 MRPS15 OR4K14 LMTK3 LGALS12 CLCN4 OR5AR1 GLS2
ADAM28 TXNDC12 BDNF IMMT SP140L USP18 DPH3 OXNAD1 PCDHGA5 ARHGAP24 SMPDL3B ARGFX OR52B2 TRIM31 TERB2 LCLAT1 UTS2 MARVELD2 NCR3LG1 OVOL2 CCR8 STMP1 MAP3K19 SIGLEC16 ARMC6
GJB3 PFKFB2 OPN5 LMAN1L EDN1 ZNF613 SMIM10L2B FANCI EID1 FAN1 PMM2 MORC3 OR4K17 OR6C68 PPT2 LRRC17 KRTAP24-1 OTUB2 PCDHGB5 WASF2 BANP OR2M3 GPX1 ADH5 DEFB109B
SCYGR7 WFDC10A SCN2A KCTD4 DKK2 SLC9C1 BZW1 RPN1 LCOR H2BC13 MIEN1 PCDHA5 MIPEP TAF11L14 ABI3BP SPDYE5 SPDYE21 HPDL TEX12 TREM2 PRAMEF33 RASSF8 MBD3L4 DCAF15 H2AZ2
NANOG ZNF486 OR4A16 SCHIP1 PLSCR4 FAM43A MUC7 EBLN1 HLA-DOB AGAP4 KCTD2 UGGT2 OR10R2 ZPLD1 ALKBH8 EDNRB TMLHE MYO1H TSPAN8 HYAL4 SNRNP48 CYGB MACROH2A2 ZNF677 GOLGA8B
OR2T5 TSPAN32 PVR APBB1IP TTC14 KIDINS220 SLC22A7 SEC24C MFN2 CLEC6A METTL25 CFAP126 FBXO27 GABARAP MTURN ZNF451 MRPS33 WDR49 CRTAM ALG10B PGAP1 SRGN PPME1 C2CD3 SLC7A7
MRPL52 PROCR CABLES1 GRHL2 CCM2 SPART RAD51AP2 ZDHHC5 ZNF775 MYT1L PPP1R26 RNF146 DMKN NPVF PTX3 OAS3 OR5J2 NIPAL3 TAF7 COL4A2 FCRLA RGS2 CAPZA2 PGAP2 DNASE2B
FBXO39 CYTH2 DNAJC5G ZFHX4 FAM86B2 KNTC1 CCNA2 IFI44L SBSN EXT1 LGALS3 IFNA8 ABCG8 ARHGAP15 ZNF735 KRTAP2-3 SLC19A1 SLC22A10 CRYGC IFRD1 TAS2R10 SCYGR5 CALCB DNASE1L3 TTPAL
SLC51B ZKSCAN3 SPATS1 CCT4 OR4K3 RAMACL LRRC61 FAM184B FGG CXCL6 TMEM247 CHPT1 SCIN CLRN3 PDE4B ONECUT2 SCFD1 SLC27A4 OR5B12 DAD1 FDCSP AMPD1 POU1F1 DPY19L4 TAL2
KCNH6 SLC61A1 CCDC30 HPD GLYCTK ITIH6 LIPK STRADB RDH13 RBP4 OR2G3 FBXO45 SYAP1 CLDN18 MINDY1 PRUNE1 WDR7 SMIM19 DEFB129 HGSNAT HSD17B7 E2F7 MYZAP AP4S1 MTRFR
SLC16A4 IGSF23 TM4SF4 ATL1 THYN1 ACAD8 OR4N2 OR8U1 TRIM51G CRYGA TAF11L13 SERTM1 GPR137 AKAP7 FOXG1 RAPGEF6 NSMCE2 WSCD1 GBP7 B3GALT5 SLC17A2 BORCS7 FNTA EHBP1 PPT1
MYO1B ABHD11 TGM7 KRTAP9-7 PCDHB2 MYL4 TMEM268 FMC1-LUC7L2 MRPS30 NAE1 THSD1 NUDT9 IFNA16 PRKAG3 TAS2R16 RPUSD2 CDC6 PELP1 MSS51 GLIPR1L1 ZNF212 NUP214 ZCRB1 TNIP1 PRR32
FATE1 METAP2 S100PBP IKBKB GRIA4 POMP PUS7L ACTL8 SEPSECS EIF2S3B OR1D2 GSTA2 NUDT19 PELI2 FAM236C UHMK1 SPDL1 IREB2 LRRC43 ACTA2 HTR3E ACD NOX3 SPSB4 PLIN1
PAGE2B AP2B1 KIF1C-AS1 UQCC2 RBM17 LPP IMPG1 BTN3A2 SLC38A3 AIG1 EGLN2 ABCB11 AOPEP MAPK13 PABPC5 TAC4 OR1S2 MIX23 LONP2 IL1RAP MPP2 THAP10 SFR1 EFCAB10 AP3S2
DEFB130A DEFB130B NELL2 DYSF RPS21 RBL1 FLOT2 RNF2 EPX CD160 DNA2 ZP3 PRRG2 LRRC74A ANGEL1 RBMS2 RBL2 NOS1AP SPTLC1 MAGED4 ZNF558 MBD3L1 PECAM1 PCDHA6 ABCD2
NAMPT CENPI ANAPC16 STON1-GTF2A1L XRCC2 ARF6 ARL6IP5 MRPL15 RRP9 SCGB2A2 WDR74 IFIT1 PDHX SLC6A13 AKAP12 KERA IL17F IYD PPIP5K2 GIN1 CLEC3A CATSPERT UBA5 BCL2A1 ARHGAP26
BEST1 PCDH10 KIAA0408 LMO3 PRSS38 RNF215 TDRD6 DOK3 TLR3 GUF1 TMIGD2 SNAP29 AGXT2 TBC1D19 OR5P3 FKBP7 PLPP6 ABCF3 HEATR5B CNEP1R1 ZNF90 VDAC2 TIAM2 MMP25 FAM217A
RPS20 OR4C3 SOX4 OR4N4 OR4N4C DRC8 FKBP1C FLYWCH1 LMNB2 YOD1 RNF26 MS4A4A SLC2A14 WSCD2 MSRB3 TTLL2 NHP2 CALHM1 AQR SWT1 EEF1AKMT4-ECE2 GGCT TBC1D7 LACRT USP25
EEF2KMT PDE6H ENPEP EEF1B2 NDUFS1 FAM110A GPR171 ZNF765 RPL36A-HNRNPH2 OR1L4 ACVR2A TCN2 PES1 RSPH4A DYNLT5 CYP2B6 H2BC9 PGC POM121L12 OR5L2 LRRC19 ID4 NOX5 ZNF732 NDP
GPC5 MXD1 MYH4 MGAM FBLN5 FAAP24 DNPEP PCBP2 ZCCHC9 GFRAL ZNF571 SNAPC5 GCLC CCDC182 OR2Z1 KRT28 CDK8 CNDP2 DCAF8L2 TP53RK ADAR USB1 MYL12B PXT1 OR5AU1
GPR148 GPC6 USP20 MTMR14 TINAGL1 MNAT1 ADGRE2 PCDHB10 MS4A4E SCIMP SIM1 ZNF140 TBC1D22B RIMBP2 ANKFN1 SPATA16 CCDC141 KRTAP19-8 FPR1 ZNF25 ZNF75A UBE2NL PYDC5 TRIB3 ZNF699
CNTNAP2 RIPPLY2 BBS5 KIF3A TAS2R20 UGT2B28 NHLH2 CHPF2 ZMYM6 SP140 STEAP2 ZNF436 OR10D3 TIMM23 SLC22A12 F2RL2 GTF2I PNOC PRR23C TRIM40 WDR5 MYH13 CSF3 MAFF SPAG16
ZNF23 OR10A7 PRP4K CCR6 AARS2 PCBP1 ATP5F1D HEATR6 MMRN1 ZNF554 LUC7L2 RPL18A SLC7A3 STRIT1 PIK3CB FOXK2 CCDC54 TAFA1 DPH2 GRIA1 MMP7 ARHGEF38 SAA2 SGTA RPL27A
TRIM66 TXNDC8 SERPINB12 ZFX CAVIN4 RERGL OS9 PCDHB14 FRMD6 SNX21 TNNC2 TAS2R9 MS4A3 DDX60L GDAP1L1 PIN4 TSGA10IP PLN UTP23 MMP3 TTYH3 NTRK1 SBDS GRWD1 PLCL1
RNASE1 CYP2C18 NME1-NME2 IL25 CYSLTR2 AP3S1 ZNF573 SPMIP2 SUDS3 CDK5R1 CXXC1 ACLY ODAD4 HSPBAP1 COLQ CEMIP2 FER1L6 KCNIP1 INTS10 TM2D1 MRPS35 CATSPER1 TRIM77 VPS72 C1QBP
MGAT4C KRTAP5-11 REP15 PKIG ETS1 NAPEPLD DYNLRB1 TMX2 PCDHB12 F2RL1 DUSP11 SMIM11 TAF11L7 IGBP1C ITFG1 PSMB1 SENP7 TGM5 GOLGA6L9 MYO3B METTL2A METTL2B CFTR FTO KRTAP21-2
GABRA5 STK4 FGFBP2 KRTAP13-3 KGD4 OR56B2 PRC1 KLB BIRC6 OR5AN1 INHBA OR51G2 MED19 AVL9 TAS2R7 HPRT1 H2AL3 COPS2 MAPK15 RPP14 HTD2 ZDHHC13 COX6A1 GPR22 IZUMO3
SDCBP TET2 MARK4 SDHAF3 SCN3A SLC44A3 LIPI NUBP2 LCE2D PRMT3 RHOB GDI2 CTLA4 LPL TLR7 PPIP5K1 PRR19 ZNF254 ZNF484 DCTN3 KRTAP22-1 PRAMEF20 CACNA1F SPIC RANBP17
SIMC1 KRTAP12-3 DNPH1 PTPN13 VWA3A PIGT SLC11A2 PSKH2 GLTP RASL10B HIPK1 MYOF NCAPD2 SPPL2C CCDC74A PDCD1LG2 ANO3 USP38 FRMPD2 ATP6V0A1 HLA-DRA PLEKHO2 DMXL1 DDX3Y MAP3K11
SLC22A13 TCF7L2 ITPRID1 PIH1D2 NKAPD1 DYM RRN3 MGAM2 MOB1A ARHGEF25 TMEM139 ANKRD36 DUS3L SCG2 JCAD ETFRF1 DNAI7 CAND1 SCYGR6 SETDB2 KRTAP13-4 SLMAP PLEKHM2 DLX1 DNAJB9
THAP5 PNPLA8 CLEC3B H1-4 LSMEM1 RFPL4B SLC2A9 OR7A10 RBM44 KRTAP6-1 JAML PCDHGA10 ZNF705A HNRNPK PEX5 CYFIP2 TNR TMEM140 OR2B6 GPR32 NT5DC1 OSGEPL1 THRAP3 PTGR2 PPIAL4E
GNG2 PPDPFL IL17B PCYOX1 ST3GAL4 HERPUD2 OR3A1 NSG1 KCNK2 OMG CYP1B1 NDUFB3 OR4A47 MYF6 MYRF TCERG1 HOMER2 CCDC34 CRYM NBPF4 PTPRQ ST3GAL3 CCDC172 ZDHHC23 OR5AL1
LRAT CWC27 ABCA9 TAF5 ARHGEF39 LEPROT CIMIP7 OR10G2 PCNA CDS2 CYB5R5 NLRP3 ZNF530 HSPA2 PRDX3 MS4A2 ZNF546 SP2 FKBP14 MOG STX7 FLRT3 DKC1 LSM8 CYP2U1
TBC1D3I ZNF510 SSX4B GORASP2 ASIC2 TCHHL1 VXN PPFIA1 SLCO1B3 LY6E ADAM17 UBN2 DUOX2 DUOXA2 FMO1 OR52E1 YPEL5 MLLT10 TNRC6B CEP15 F3 CLCA1 PGM1 ITGB3BP KRT37
AEN TMEM191B TRIM43 SAA4 OR52A5 MUC15 MBD5 CYBRD1 SMARCB1 SSU72L1 SSU72L4 MPL RORA BTN1A1 INHBC HOXB8 HDGF GLCE TMCC2 HTR4 OR5B2 S100A2 NR2C2AP RHOT1 RPL10L
GBP1 CHL1 SHQ1 RASAL2 POLR3H ZNF224 WWC1 PCM1 FASTKD3 PARD6B GLE1 KLF5 PRAMEF26 SLC25A2 KPNA6 IRF8 ARHGEF12 ENOSF1 RTN4 RPA4 SLC44A5 TUBE1 ACOD1 OR10V1 NCR1
TENT5D CLTA TAS2R46 LEAP2 CORO7-PAM16 CDC42EP1 RDM1 OR52E5 TAS2R30 COASY ZNF627 ELOF1 CYBB MAPKAPK2 LDLRAD4 UQCRB GULP1 OR2I1 ZNF730 ADGRF5 NUTM2G ZNF729 FAM9B HSPA9 CPA2
EEF1A1 PTPRA CD52 HSD17B13 TMEM184B GREM2 TUBG1 PSEN2 OR1A2 MLKL TASOR2 AAK1 SLC25A31 MAP1S RPSA2 P3H3 NBPF19 CSTPP1 HKDC1 DEFB112 SEMA3E OR10AC1 FCRL1 EIF3F TULP4
ENTPD5 BBOF1 PACRG PRKN DEF6 RPSA BRS3 RUNX1 RLBP1 ZNF527 CMSS1 CLPTM1 SERPINI2 AKAP10 XPA PDE4DIP MDM4 AGO1 SPIDR ILF2 CSF2RB FARSB RBM14-RBM4 CYP4V2 GLIPR1
ZNF674 GTF2IRD2B PPP1R36 PTRH2 ENPP7 PCDHA11 GPN2 ASB18 SPTAN1 ARCN1 UNG VSTM2A ADIG CBX4 KBTBD11 ASB16 SCLT1 PPP4R4 EIF3B OR7A5 PCDHGA6 DNAJB8 PDZD2 RPS24 KIR3DL1
CYSTM1 FUNDC2 ZNF37A KCNJ16 PTTG2 RPTOR NAT8 ZBED6 ZC3H11A VSIG1 BTG1 GLYATL2 TRMT10A METTL4 NDC80 CD101 TVP23C-CDRT4 ZFP1 ENAM ARMCX5-GPRASP2 CD40LG ADAM21 SYNJ2BP ASTE1 UBE2E3
IGSF8 GPN3 PLS3 FBF1 NOX4 LCN12 TRIM49B TAF6L OR5C1 EVI2B FBXO16 CRISP3 RUBCN FOXR1 GALNTL5 OR8G1 ELMO2 SPPL2A GALNT1 SETSIP MSGN1 SPC25 SIAE NDUFA5 UQCRC1
OR4C46 RNF185 OR2T6 CBFB GTF2H1 GIMAP4 DENND1C COL5A3 POGLUT3 UNC5CL WASHC4 NLRP12 LIPC TACC2 SRARP TELO2 KIFC1 IFIT3 BHLHE41 PPP1R3A MOSPD3 STPG1 SPRY1 AGR3 ACAD10
C6orf89 ASCL5 COL9A1 INPP4A MMAB UNC45B NUTM1 PDXDC1 RBM43 OR8A1 GABRA1 TMEM106C SNURF HAS3 KRTAP20-4 DNAH8 CPLX2 PRELID2 ELAC1 DHRS9 PTHLH PNPLA7 ZNF33A RAC2 DNAJB6
CYP3A7-CYP3A51P PLA2G1B CCZ1B MBNL1 BEX5 ETDC OR1L8 TSPAN13 CCL1 OR51F1 CFAP73 NAT9 CLDN12 CASP8 FRMD7 AWAT1 H2BC12 WTAP OR4D2 CLCF1 DIPK2B REXO2 LGALS9 OR7G2 DEFB118
UTP4 PLSCR5 SLC10A5 OR1G1 VKORC1L1 ASZ1 CNTNAP4 RBM33-DT TREML2 TRIM2 MEP1B EYS FAM81B ZBED3 DDIT3 BDP1 TUBA1C CDADC1 SLC22A9 ZNF397 GLT6D1 OR10Z1 DGKB STMN2 CSTA
CRADD TMEM255A SLC7A11 LHX8 TESK2 CT83 UAP1 ART3 ANKRD20A1 ARK2C LYRM7 PALM3 CETP SHLD2 SPINK14 LMO2 BPIFC WDR64 KIF20B MIS12 PCDHGB2 ARPP19 MSH5 ADGRE1 FCAR
TMEM102 NFIL3 SMIM18 GUCY2D MS4A1 FBP1 OR1I1 VSIG2 KRT32 IGSF1 DMAP1 PPAN-P2RY11 OR11G2 CDK5RAP1 MACROD2 KCNS1 RBM7 MAP3K8 SAGE1 NPY5R AMY1A CHD8 S100A7A SMOX SULT1E1
ZNF275 PI3 DPP6 KDM3B NFAT5 KCNMB3 P3H2 HBEGF PNPLA5 SLC10A2 ASB8 UBXN10 LCMT1 MRPL48 ZYG11B TIMD4 NFKBIA SLC10A1 APBB2 ARID5B ACSM2A HPS4 AFM CEP20 PYDC1
RIDA EEF1AKMT1 CFAP418 OR7G3 EPRS1 SPX GADD45B ALAS2 OR2T7 CCDC169-SOHLH2 CEACAM21 FGF6 SPATA9 DMD GIT2 ATF4 MMP8 OR7E24 XAGE1A IFNAR2-IL10RB OARD1 SERPINF1 GJA10 GHDC CXCR1
BDH2 SEC24B LY6S-AS1 CAMK2B CARS1 NR1I2 ISLR PPP1R21 LPAR2 HLA-G CD74 IKBKG GZMA SEC14L4 IER3IP1 PRRG1 SLC25A52 OR2T2 RFWD3 POLR3E RUSC1 CXCR2 ABCA8 ASGR2 OR6C3
ECI2 ELK4 GPR160 VSNL1 CDH18 SULT1A3 SLC17A6 DPM2 CCDC121 HIRIP3 KCNAB2 NUDT5 NAA15 NR3C1 ACACB NECTIN4 MRPL37 PRKCI CDK5RAP2 GLRX2 AKR1C2 STAU2 CEACAM18 GMEB1 ATP11C
LYRM2 PMAIP1 PSMA7 MYL5 APELA TAOK1 FSD2 NAA20 CSAG1 HPX HACD1 CTRB1 LYG1 ZNF444 MRO MEST MED6 MS4A18 PHF24 EIF2AK1 ANXA13 FEZ2 KCNN4 TNFSF18 SOCS2
SANBR IFNG CDKAL1 MYADM DPM3 PRPSAP2 COMMD1 SNX18 TNFSF14 NUP98 CD274 TMEM17 ATP5MGL MRPL13 LEP CTNNA3 KRT35 UNC13D SPIN4 IL36RN CAMSAP2 KRABD1 ARRB2 LAIR1 RBM15B
HSPA14 MSANTD7 SPATA1 TMEM131L ACO1 CYP8B1 SMARCA2 UBR4 FITM1 LYSMD1 INHBE SPATA31H1 BOD1L1 KCNA6 PHC1 GSTA5 RBP1 OR2AP1 OR13C2 CFAP299 H2BN1 SH3BP5L IFNA7 CCL3L3 TGM2
DTWD1 FAM227B DAOA APOL3 CD5L SERPINA12 BAG3 LMNB1 VRK2 GBA3 VPS33A ACSM5 MYOZ2 CBY1 DPYSL3 OR5M3 CCL22 KCNJ15 SPRTN GDAP1 HIGD2A MRPL35 HSD11B1 AOC2 SHFL
HCRTR1 SERPINB7 HBE1 OR51B5 HBG2 RNF43 GUCA1ANB-GUCA1A MRPS21 KCNT2 OR9A4 ZBTB25 HMOX2 RETN CRYBG1 PDZD7 FAIM GNPDA2 THBS2 DEFB127 UGT2B15 ISG20 CCDC86 EEF1E1 IL17RC GARIN1B
XAF1 RFX6 TSPAN19 LRRIQ1 RHBDL2 PRPF8 HOPX TAS2R4 TOR1AIP1 TAAR6 IFI35 TMEM154 VENTX DCUN1D5 NPY4R2 SNRPD2 GCDH TEX36 HEPHL1 UBASH3B POMK ZHX1 GIMAP7 TARBP2 SVOPL
CLEC18B SLF2 GGA2 CDA RAB40AL ABCB7 DBNDD2 SMR3B ARL2BP TMEM33 SMCO3 CLDN10 DUSP19 RBPJ PRR12 OCIAD1 HTR3A VPS50 PRDX5 RNASE11 CLDN34 ZNHIT2 ANGPTL3 ZFAND1 WBP2
ATF5 ANKLE1 SCRG1 PTGIS ANKRD40 MCCC2 RGS7BP NAP1L2 NUCB1 GPRC5D CARD8 FSHR MANEA CRIPTO3 SPATA31F3 PALLD ATP2B4 MARCKS MYH16 AFF1 MYO7A PABIR1 LYRM1 PLPP7 N4BP3
RPS4Y1 UPF3B LYPD3 MRFAP1L2 TRAM1L1 ATP6V1C2 LY75-CD302 TMEM160 NLRP8 AOAH SLC17A1 SMIM44 MON1B NIT2 AXDND1 ZNF667 OLAH OR5D3 CCL2 FCRL6 KLHL42 MANSC4 GALNT6 WDR46 PMP22

Set: CEBPG
CCAAT/enhancer binding protein (C/EBP), gamma. The C/EBP family of transcription factors regulates viral and cellular CCAAT/enhancer element-mediated transcription. C/EBP proteins contain the bZIP region, which is characterized by two motifs in the C-terminal half of the protein: a basic region involved in DNA binding and a leucine zipper motif involved in dimerization. The C/EBP family consist of several related proteins, C/EBP alpha, C/EBP beta, C/EBP gamma, and C/EBP delta, that form homodimers and that form heterodimers with each other. CCAAT/enhancer binding protein gamma may cooperate with Fos to bind PRE-I enhancer elements. Two transcript variants encoding the same protein have been found for this gene. [provided by RefSeq, Nov 2011] (NCBI Entrez Gene Database, 1054)
Link: https://ncbi.nlm.nih.gov/gene/1054
